Organism: Homo sapiens
Source: miEAA, GO Annotations indirect mature

microRNAs (25):
- hsa-miR-1303
- hsa-miR-181a-5p
- hsa-miR-193b-5p
- hsa-miR-19a-3p
- hsa-miR-19b-3p
- hsa-miR-26b-5p
- hsa-miR-3125
- hsa-miR-3187-3p
- hsa-miR-335-5p
- hsa-miR-3916
- hsa-miR-4435
- hsa-miR-4480
- hsa-miR-452-5p
- hsa-miR-4676-3p
- hsa-miR-4701-5p
- hsa-miR-4727-5p
- hsa-miR-4755-3p
- hsa-miR-4769-3p
- hsa-miR-483-5p
- hsa-miR-548s
- hsa-miR-580-3p
- hsa-miR-588
- hsa-miR-6817-5p
- hsa-miR-6859-5p
- hsa-miR-892c-3p

microRNA set: positive regulation of retrograde transport, endosome to Golgi (GO:1905281)
